microRNA set: RHO
Species: Homo sapiens
Database: miEAA, miRTarBase mature

microRNAs (2):
- hsa-miR-21-5p
- hsa-miR-146a-5p
